Set: abnormal thyroxine level
Species: Mus musculus (genes given as human orthologs)
Database: Harmonizome dataset MPO Gene-Phenotype Associations
Description: any anomaly in the concentration of the major hormone derived from the thyroid gland; it normally affects cellular metabolism (Mammalian Phenotype Ontology, MP_0005469)
Link: http://www.informatics.jax.org/searches/Phat.cgi?id=MP:0005469
Set type: phenotype
Association: gene-phenotype associations from phenotyping studies of knockout mice
Measurement: association by various assays depending on phenotype

Genes (46):
- AGRP (agouti related neuropeptide)
- AKT1 (AKT serine/threonine kinase 1)
- B4GALT1 (beta-1,4-galactosyltransferase 1)
- CAND2 (cullin associated and neddylation dissociated 2 (putative))
- CRYM (crystallin mu)
- CTSV (cathepsin V)
- CYBA (cytochrome b-245 alpha chain)
- DIO1 (iodothyronine deiodinase 1)
- DIO2 (iodothyronine deiodinase 2)
- DIO3 (iodothyronine deiodinase 3)
- DUOX2 (dual oxidase 2)
- GCNT4 (glucosaminyl (N-acetyl) transferase 4)
- GGT1 (gamma-glutamyltransferase 1)
- GHR (growth hormone receptor)
- GPD2 (glycerol-3-phosphate dehydrogenase 2)
- HPN (hepsin)
- ITPRID2 (ITPR interacting domain containing 2)
- KLC2 (kinesin light chain 2)
- LEPROT (leptin receptor overlapping transcript)
- LHX3 (LIM homeobox 3)
- MCHR1 (melanin concentrating hormone receptor 1)
- MED1 (mediator complex subunit 1)
- NCOA1 (nuclear receptor coactivator 1)
- NCOR1 (nuclear receptor corepressor 1)
- NR1I3 (nuclear receptor subfamily 1 group I member 3)
- OAT (ornithine aminotransferase)
- PAX8 (paired box 8)
- PDYN (prodynorphin)
- POMC (proopiomelanocortin)
- PRLR (prolactin receptor)
- RUNX2 (RUNX family transcription factor 2)
- SIRT1 (sirtuin 1)
- SLC16A2 (solute carrier family 16 member 2)
- SLCO1C1 (solute carrier organic anion transporter family member 1C1)
- SMPD3 (sphingomyelin phosphodiesterase 3)
- TG (thyroglobulin)
- THRA (thyroid hormone receptor alpha)
- THRB (thyroid hormone receptor beta)
- TPST2 (tyrosylprotein sulfotransferase 2)
- TRH (thyrotropin releasing hormone)
- TRHR (thyrotropin releasing hormone receptor)
- TSHR (thyroid stimulating hormone receptor)
- TTR (transthyretin)
- UCP1 (uncoupling protein 1)
- VGF (VGF nerve growth factor inducible)
- WDR37 (WD repeat domain 37)
